Organism: Homo sapiens
Source: Harmonizome dataset TISSUES Text-mining Tissue Protein Expression Evidence Scores
Set type: tissue
Association: protein-tissue associations from automated text-mining of biomedical literature
Measurement: association by text-mining

Genes (168):
PROX1, VEGFC, LYVE1, PDPN, FLT4, CLEC1B, CCL21, VEGFA, FOXC2, SOX18, HBA1, HBA2, VEGFD, CCBE1, ITGA9, CCR7, NRP2, NR2F2, ANGPT2, EMILIN1, TIE1, CDH5, NT5E, CD34, KDR,
JAM3, MNX1, FLT1, VEGFB, SYK, ADGRG3, DLL4, PPFIBP1, AKT1, NOS3, ADGRL1, LCP2, ANGPT1, RAMP2, VWF, NTN4, ICAM1, S1PR1, NOTCH1, FN1, NECTIN3, CXCL12, TMEM45A, GJC2, CLEC4M,
GDF2, EPHB4, NRP1, NRXN2, ADM, MFAP2, COL4A2, MBTPS1, GLE1, ARAP3, NELFE, UBE2D3, LGALS8, MTOR, STAB1, EPN1, ROBO4, UNC5B, PALM, VCAM1, EFNB2, PPP1R13B, EPHA1, GJA4, SLC35A1,
F8, CLDN9, HEY1, MADCAM1, ESAM, APLNR, PKP4, EPHA5, PDGFB, FDCSP, CALCRL, CXCL17, MLEC, FGF2, VPS4B, TJP1, PF4V1, NEO1, CCL19, NOTCH4, EPHA7, EPHA3, CD44, FOXC1, SEMA4C,
SEMA3D, FOXP2, RELN, SPHK2, FGFR3, SEMA3F, HOXD8, MRC1, CCL1, PF4, SRC, CCL13, FLT3LG, PDGFC, ANGPT4, PROM1, PLCG2, EFNA4, CXCL11, HEY2, CELSR1, ACVRL1, PGF, SELE, DAB2IP,
FAT4, RCN1, JAM2, SPRED1, SLC22A9, ALCAM, SLC22A11, AOAH, CXCL13, CD68, MET, ETS2, PDE6D, PLPP3, TLR1, MAPK3, ITGAM, TSC2, JAG1, GP6, YBX3, GPR148, AQP1, EPHB2, ETS1,
TP63, ACKR5, IL17RC, VASH1, MCAM, CX3CR1, COL18A1, LYL1, CXCL10, TAL1, CTNND1, MAP2K1, NRXN1, UBE2D2, EPHA4, CEACAM1, WT1, CD160

Set: lymphatic endothelial cell
The main type of cell found in the inside lining of lymph vessels. (BRENDA Tissue and Enzyme Source Ontology, BTO_0004167)
